microRNA set: PFN1
Species: Homo sapiens
Database: miEAA, miRTarBase mature

microRNAs (72):
- hsa-miR-939-5p
- hsa-miR-4664-5p
- hsa-miR-7106-5p
- hsa-miR-3179
- hsa-miR-99b-3p
- hsa-miR-5197-5p
- hsa-miR-30c-5p
- hsa-miR-320c
- hsa-miR-92a-3p
- hsa-miR-491-5p
- hsa-miR-4447
- hsa-miR-19b-3p
- hsa-miR-941
- hsa-miR-6864-5p
- hsa-miR-3136-3p
- hsa-miR-320a-3p
- hsa-miR-5681a
- hsa-miR-6881-5p
- hsa-miR-518a-5p
- hsa-miR-320b
- hsa-miR-96-5p
- hsa-miR-3675-5p
- hsa-miR-6742-5p
- hsa-miR-3150a-3p
- hsa-miR-766-5p
- hsa-miR-3936
- hsa-miR-4472
- hsa-miR-342-5p
- hsa-miR-92b-3p
- hsa-miR-522-3p
- hsa-miR-7155-3p
- hsa-miR-5087
- hsa-miR-6890-5p
- hsa-miR-1271-5p
- hsa-miR-7150
- hsa-miR-6090
- hsa-miR-6825-5p
- hsa-miR-6782-5p
- hsa-miR-874-5p
- hsa-miR-6779-3p
- hsa-miR-193b-3p
- hsa-miR-3175
- hsa-miR-6796-5p
- hsa-miR-7515
- hsa-miR-1343-5p
- hsa-miR-4641
- hsa-miR-5010-3p
- hsa-miR-527
- hsa-miR-361-3p
- hsa-miR-6763-5p
- hsa-miR-134-3p
- hsa-miR-182-5p
- hsa-miR-223-5p
- hsa-miR-5685
- hsa-miR-4703-5p
- hsa-miR-3942-5p
- hsa-miR-4690-3p
- hsa-miR-203a-5p
- hsa-miR-224-3p
- hsa-miR-3662
- hsa-miR-766-3p
- hsa-miR-3151-5p
- hsa-miR-222-3p
- hsa-miR-4429
- hsa-miR-6867-5p
- hsa-miR-3163
- hsa-miR-320d
- hsa-let-7b-5p
- hsa-miR-19a-3p
- hsa-miR-885-3p
- hsa-miR-6818-5p
- hsa-miR-147a
